Organism: Canis lupus familiaris
Source: Gene Ontology annotations
Aspect: biological process
Evidence codes: IEA electronic annotation

Genes annotated directly (3):
- EDN1 (endothelin 1): involved in, IEA
- EDNRA (endothelin receptor type A): involved in, IEA
- SLC1A1 (solute carrier family 1 member 1): involved in, IEA

GO term: response to amphetamine
Any process that results in a change in state or activity of a cell or an organism (in terms of movement, secretion, enzyme production, gene expression, etc.) as a result of an amphetamine stimulus. Amphetamines consist of a group of compounds related to alpha-methylphenethylamine.
Identifier: GO:0001975
Parent terms: is a response to amine
